TDRD7
Homo sapiens, miEAA, miRTarBase mature

microRNAs (2):
- hsa-miR-26b-5p
- hsa-let-7e-5p
